collagenrelated
Homo sapiens, Harmonizome dataset GeneRIF Biological Term Annotations

Set type: biological term
Association: gene-biological term associations from literature-supported statements describing functions of genes
Measurement: association by literature curation

Genes (10):
- COL4A1 (collagen type IV alpha 1 chain)
- COL4A2 (collagen type IV alpha 2 chain)
- COL6A3 (collagen type VI alpha 3 chain)
- F2R (coagulation factor II thrombin receptor)
- F2RL3 (F2R like thrombin or trypsin receptor 3)
- FER (FER tyrosine kinase)
- FES (FES proto-oncogene, tyrosine kinase)
- GP6 (glycoprotein VI platelet)
- HDAC6 (histone deacetylase 6)
- IRS1 (insulin receptor substrate 1)
